MTOR (mechanistic target of rapamycin kinase)
Homo sapiens, KEA3, Cheng.KSIN library

Content: kinase-substrate interactions compiled by Cheng and colleagues

Substrates (28):
AKT1, AKT1S1, ANKRD17, BAG3, BRD9, DAP, DEPTOR, DNMT1, EEF2K, EIF4EBP1, ELL, GRB10, LARP1, MAF1, MYC, MYCN, PATL1, RPRD1B, RPS6KB1, RPTOR, SGK1, SRRM1, SRRM2, UBR4, ULK1,
WASHC2A, WNK1, ZNF768
